# STAT3 (signal transducer and activator of transcription 3) (part 5 of 5)

Organism: Homo sapiens
Source: TFLink, small- and large-scale evidence

Targets, continued:
SQSTM1, SRA1, SRARP, SRBD1, SRC, SRCAP, SRCIN1, SRD5A1, SRD5A2, SRD5A3, SREBF1, SREBF2, SREK1, SREK1IP1, SRF, SRFBP1, SRGAP1, SRGAP2, SRGAP2B, SRGAP2C, SRGAP3, SRGN, SRI, SRL, SRM,
SRMS, SRP14, SRP19, SRP54, SRP68, SRP72, SRP9, SRPK1, SRPK2, SRPK3, SRPRA, SRPRB, SRPX2, SRR, SRRD, SRRM1, SRRM2, SRRM3, SRRM5, SRRT, SRSF1, SRSF10, SRSF11, SRSF12, SRSF2,
SRSF3, SRSF4, SRSF5, SRSF6, SRSF7, SRSF8, SRSF9, SRXN1, SS18, SS18L1, SS18L2, SSB, SSBP1, SSBP2, SSBP3, SSBP4, SSC5D, SSH1, SSH2, SSH3, SSMEM1, SSNA1, SSPOP, SSR1, SSR2,
SSR3, SSR4, SSRP1, SSTR1, SSTR2, SSTR3, SSTR5, SSU72, SSUH2, SSX2IP, ST13, ST14, ST18, ST20, ST3GAL1, ST3GAL2, ST3GAL4, ST3GAL5, ST3GAL6, ST6GAL1, ST6GAL2, ST6GALNAC3, ST6GALNAC4, ST6GALNAC6, ST7,
ST7L, ST8SIA1, ST8SIA2, ST8SIA4, ST8SIA6, STAB1, STAC, STAG1, STAG2, STAG3, STAM, STAM2, STAMBP, STAMBPL1, STAP1, STAP2, STARD10, STARD13, STARD3, STARD3NL, STARD4, STARD5, STARD6, STARD7, STARD8,
STARD9, STAT1, STAT2, STAT3, STAT4, STAT5A, STAT5B, STAT6, STATH, STAU1, STAU2, STBD1, STC1, STC2, STEAP1, STEAP1B, STEAP2, STEAP3, STEAP4, STEEP1, STIL, STIM1, STIM2, STING1, STIP1,
STK10, STK11, STK11IP, STK16, STK17A, STK17B, STK24, STK25, STK26, STK3, STK31, STK32A, STK32B, STK32C, STK33, STK35, STK36, STK38, STK38L, STK4, STK40, STKLD1, STMN1, STMN2, STMN3,
STMND1, STMP1, STN1, STOM, STOML1, STOML2, STON1, STON2, STOX1, STOX2, STPG1, STPG2, STPG4, STRA6, STRADA, STRADB, STRAP, STRBP, STRC, STRIP1, STRIP2, STRN, STRN3, STRN4, STS,
STT3A, STT3B, STUB1, STUM, STX10, STX11, STX12, STX16, STX16-NPEPL1, STX17, STX18, STX1A, STX1B, STX2, STX3, STX4, STX5, STX6, STX7, STX8, STXBP1, STXBP2, STXBP3, STXBP4, STXBP5,
STXBP5L, STXBP6, STYK1, STYX, STYXL1, SUB1, SUCLA2, SUCLG1, SUCLG2, SUCO, SUDS3, SUFU, SUGCT, SUGP1, SUGP2, SUGT1, SULF1, SULF2, SULT1A1, SULT1A2, SULT1B1, SULT1E1, SULT2B1, SULT4A1, SULT6B1,
SUMF1, SUMF2, SUMO1, SUMO2, SUMO3, SUMO4, SUN1, SUN2, SUN3, SUOX, SUPT16H, SUPT20H, SUPT3H, SUPT4H1, SUPT5H, SUPT6H, SUPT7L, SUPV3L1, SURF1, SURF2, SURF4, SURF6, SUSD1, SUSD2, SUSD3,
SUSD4, SUSD5, SUSD6, SUV39H1, SUV39H2, SUZ12, SV2A, SV2C, SVBP, SVEP1, SVIL, SVIP, SVOPL, SWAP70, SWI5, SWSAP1, SWT1, SYAP1, SYBU, SYCE1L, SYCE2, SYCE3, SYCN, SYCP1, SYCP2,
SYCP2L, SYCP3, SYDE1, SYDE2, SYF2, SYK, SYMPK, SYN1, SYN2, SYN3, SYNC, SYNCRIP, SYNDIG1, SYNDIG1L, SYNE1, SYNE2, SYNE3, SYNE4, SYNGAP1, SYNGR1, SYNGR2, SYNGR3, SYNGR4, SYNJ1, SYNJ2,
SYNJ2BP, SYNJ2BP-COX16, SYNPO, SYNPO2, SYNRG, SYP, SYPL1, SYPL2, SYS1, SYS1-DBNDD2, SYSRN, SYT1, SYT10, SYT11, SYT12, SYT13, SYT14, SYT16, SYT17, SYT2, SYT5, SYT6, SYT7, SYT8, SYTL1,
SYTL2, SYTL3, SYTL4, SYTL5, SYVN1, SZRD1, SZT2, TAB1, TAB2, TAB3, TACC1, TACC2, TACC3, TACO1, TACR1, TACR2, TACSTD2, TADA1, TADA2B, TADA3, TAF1, TAF10, TAF11, TAF12, TAF13,
TAF15, TAF1A, TAF1B, TAF1C, TAF1D, TAF2, TAF3, TAF4, TAF4B, TAF5, TAF5L, TAF6, TAF6L, TAF7, TAF7L, TAF8, TAF9, TAF9B, TAFA2, TAFA5, TAFAZZIN, TAGAP, TAGLN, TAGLN2, TAL1,
TAL2, TALDO1, TAMALIN, TAMM41, TANC1, TANGO2, TANGO6, TANK, TAOK1, TAOK2, TAOK3, TAP1, TAP2, TAPBP, TAPBPL, TAPT1, TARBP1, TARBP2, TARDBP, TARS1, TARS2, TAS1R1, TAS1R3, TAS2R14, TAS2R3,
TASL, TASOR, TASOR2, TASP1, TATDN1, TATDN2, TATDN3, TAX1BP1, TAX1BP3, TBC1D1, TBC1D10A, TBC1D10B, TBC1D10C, TBC1D12, TBC1D13, TBC1D14, TBC1D15, TBC1D16, TBC1D17, TBC1D19, TBC1D2, TBC1D20, TBC1D22A, TBC1D22B, TBC1D23,
TBC1D24, TBC1D25, TBC1D2B, TBC1D30, TBC1D31, TBC1D32, TBC1D4, TBC1D5, TBC1D7, TBC1D8, TBC1D8B, TBC1D9, TBC1D9B, TBCA, TBCB, TBCC, TBCCD1, TBCD, TBCE, TBCEL, TBCK, TBK1, TBKBP1, TBL1X, TBL1XR1,
TBL1Y, TBL2, TBL3, TBP, TBPL1, TBPL2, TBR1, TBX1, TBX10, TBX15, TBX18, TBX19, TBX2, TBX20, TBX21, TBX3, TBX4, TBX5, TBX6, TBXA2R, TBXAS1, TC2N, TCAF1, TCAIM, TCAP,
TCEA1, TCEA2, TCEA3, TCEAL1, TCEAL9, TCEANC, TCEANC2, TCERG1, TCERG1L, TCF12, TCF15, TCF19, TCF20, TCF24, TCF25, TCF3, TCF4, TCF7, TCF7L1, TCF7L2, TCFL5, TCHHL1, TCHP, TCIM, TCIRG1,
TCL1A, TCL1B, TCN1, TCN2, TCOF1, TCP1, TCP11, TCP11L1, TCP11L2, TCTA, TCTN1, TCTN2, TCTN3, TDG, TDO2, TDP1, TDP2, TDRD1, TDRD10, TDRD12, TDRD15, TDRD3, TDRD5, TDRD6, TDRD7,
TDRD9, TDRKH, TDRP, TEAD1, TEAD2, TEAD3, TEAD4, TEC, TECPR1, TECPR2, TECR, TECTB, TEDC1, TEDC2, TEF, TEFM, TEKT1, TEKT2, TEKT3, TEKTIP1, TEN1, TENM2, TENM3, TENM4, TENT2,
TENT4A, TENT4B, TENT5A, TENT5B, TENT5C, TEP1, TEPSIN, TERB1, TERB2, TERF1, TERF2, TERF2IP, TERT, TES, TESC, TESK1, TESK2, TESMIN, TESPA1, TET1, TET2, TET3, TEX10, TEX12, TEX13C,
TEX14, TEX15, TEX19, TEX2, TEX22, TEX26, TEX261, TEX264, TEX29, TEX30, TEX38, TEX48, TEX54, TEX55, TEX56P, TEX9, TFAM, TFAP2A, TFAP2C, TFAP2E, TFAP4, TFB1M, TFB2M, TFCP2, TFCP2L1,
TFDP1, TFDP2, TFDP3, TFE3, TFEB, TFEC, TFF1, TFF2, TFG, TFIP11, TFPI, TFPI2, TFPT, TFR2, TFRC, TG, TGDS, TGFA, TGFB1, TGFB1I1, TGFB2, TGFB3, TGFBI, TGFBR1, TGFBR2,
TGFBR3, TGFBRAP1, TGIF1, TGIF2, TGIF2-RAB5IF, TGM1, TGM2, TGM5, TGOLN2, TGS1, THADA, THAP1, THAP10, THAP11, THAP12, THAP2, THAP4, THAP5, THAP6, THAP7, THAP8, THAP9, THBD, THBS1, THBS2,
THBS3, THBS4, THEM4, THEM5, THEM6, THG1L, THNSL1, THNSL2, THOC1, THOC2, THOC3, THOC5, THOC6, THOC7, THOP1, THRA, THRAP3, THRB, THSD4, THSD7A, THSD7B, THSD8, THTPA, THUMPD1, THUMPD2,
THUMPD3, THYN1, TIA1, TIAL1, TIAM1, TICAM1, TICAM2, TICRR, TIFA, TIFAB, TIGAR, TIGD1, TIGD2, TIGD3, TIGD4, TIGD5, TIGD6, TIGD7, TIGIT, TIMCC, TIMELESS, TIMM10, TIMM10B, TIMM13, TIMM17A,
TIMM17B, TIMM21, TIMM22, TIMM23, TIMM23B, TIMM29, TIMM44, TIMM50, TIMM8B, TIMM9, TIMMDC1, TIMP1, TIMP2, TIMP3, TINAGL1, TINCR, TINF2, TIPARP, TIPE1, TIPIN, TIPRL, TIRAP, TJAP1, TJP1, TJP2,
TJP3, TK1, TK2, TKFC, TKT, TKTL1, TKTL2, TLCD1, TLCD2, TLCD3A, TLCD3B, TLCD4, TLCD4-RWDD3, TLCD5, TLDC2, TLE1, TLE3, TLE4, TLE5, TLE6, TLE7, TLK1, TLK2, TLL1, TLL2,
TLN1, TLN2, TLNRD1, TLR1, TLR10, TLR2, TLR4, TLR5, TLR6, TLR7, TLR9, TLX2, TLX3, TM2D1, TM2D2, TM2D3, TM4SF1, TM4SF18, TM4SF19, TM4SF4, TM6SF1, TM6SF2, TM7SF2, TM7SF3, TM9SF1,
TM9SF2, TM9SF3, TM9SF4, TMA16, TMA7, TMBIM1, TMBIM4, TMBIM6, TMC1, TMC4, TMC5, TMC6, TMC7, TMC8, TMCC1, TMCC2, TMCC3, TMCO1, TMCO2, TMCO4, TMCO5A, TMCO6, TMED1, TMED10, TMED2,
TMED3, TMED4, TMED5, TMED7, TMED8, TMED9, TMEFF1, TMEFF2, TMEM100, TMEM101, TMEM102, TMEM105, TMEM106A, TMEM106B, TMEM106C, TMEM107, TMEM108, TMEM11, TMEM114, TMEM115, TMEM116, TMEM117, TMEM120A, TMEM120B, TMEM121,
TMEM121B, TMEM123, TMEM125, TMEM126A, TMEM126B, TMEM127, TMEM128, TMEM129, TMEM131, TMEM131L, TMEM132A, TMEM132B, TMEM132C, TMEM132D, TMEM132E, TMEM134, TMEM135, TMEM138, TMEM140, TMEM141, TMEM143, TMEM144, TMEM145, TMEM147, TMEM14A,
TMEM14B, TMEM14C, TMEM150A, TMEM154, TMEM156, TMEM158, TMEM160, TMEM161A, TMEM161B, TMEM163, TMEM164, TMEM165, TMEM167A, TMEM167B, TMEM168, TMEM169, TMEM17, TMEM170A, TMEM170B, TMEM171, TMEM175, TMEM176A, TMEM176B, TMEM177, TMEM178B,
TMEM179B, TMEM18, TMEM181, TMEM182, TMEM183A, TMEM184A, TMEM184B, TMEM184C, TMEM185A, TMEM185B, TMEM186, TMEM187, TMEM191C, TMEM192, TMEM198, TMEM200A, TMEM200B, TMEM200C, TMEM201, TMEM203, TMEM204, TMEM205, TMEM208, TMEM209, TMEM210,
TMEM212, TMEM214, TMEM215, TMEM216, TMEM217, TMEM218, TMEM219, TMEM221, TMEM222, TMEM223, TMEM225B, TMEM229A, TMEM229B, TMEM230, TMEM231, TMEM232, TMEM234, TMEM237, TMEM238, TMEM238L, TMEM239, TMEM240, TMEM242, TMEM243, TMEM244,
TMEM245, TMEM247, TMEM248, TMEM25, TMEM250, TMEM253, TMEM254, TMEM255B, TMEM256, TMEM256-PLSCR3, TMEM258, TMEM259, TMEM260, TMEM263, TMEM265, TMEM266, TMEM267, TMEM268, TMEM269, TMEM271, TMEM273, TMEM275, TMEM278, TMEM33, TMEM35B,
TMEM37, TMEM38A, TMEM38B, TMEM39A, TMEM39B, TMEM40, TMEM41A, TMEM41B, TMEM42, TMEM43, TMEM44, TMEM45A, TMEM47, TMEM50A, TMEM50B, TMEM51, TMEM52, TMEM52B, TMEM53, TMEM54, TMEM59, TMEM59L, TMEM60, TMEM61, TMEM62,
TMEM63A, TMEM63B, TMEM63C, TMEM64, TMEM65, TMEM67, TMEM68, TMEM69, TMEM70, TMEM71, TMEM74, TMEM74B, TMEM79, TMEM80, TMEM82, TMEM86A, TMEM86B, TMEM87A, TMEM87B, TMEM88, TMEM89, TMEM8B, TMEM9, TMEM91, TMEM94,
TMEM95, TMEM97, TMEM98, TMEM9B, TMF1, TMIE, TMOD1, TMOD2, TMOD3, TMOD4, TMPO, TMPPE, TMPRSS11D, TMPRSS11F, TMPRSS12, TMPRSS13, TMPRSS15, TMPRSS2, TMPRSS3, TMPRSS4, TMPRSS5, TMPRSS7, TMPRSS9, TMSB10, TMSB15A,
TMSB15B, TMSB4X, TMT1A, TMT1B, TMTC2, TMTC3, TMTC4, TMUB1, TMUB2, TMX1, TMX2, TMX3, TMX4, TNC, TNF, TNFAIP1, TNFAIP2, TNFAIP3, TNFAIP6, TNFAIP8, TNFRSF10A, TNFRSF10B, TNFRSF10C, TNFRSF10D, TNFRSF11A,
TNFRSF11B, TNFRSF12A, TNFRSF13B, TNFRSF13C, TNFRSF14, TNFRSF17, TNFRSF18, TNFRSF1A, TNFRSF1B, TNFRSF21, TNFRSF25, TNFRSF6B, TNFRSF8, TNFRSF9, TNFSF10, TNFSF12, TNFSF13, TNFSF14, TNFSF15, TNFSF18, TNFSF4, TNFSF8, TNFSF9, TNIK, TNIP1,
TNIP2, TNIP3, TNK1, TNK2, TNKS, TNKS2, TNNC1, TNNC2, TNNI1, TNNI2, TNNI3, TNNI3K, TNNT1, TNNT3, TNPO1, TNPO2, TNPO3, TNRC18, TNRC6A, TNRC6B, TNRC6C, TNS1, TNS2, TNS3, TNS4,
TNXB, TOB1, TOB2, TOE1, TOGARAM1, TOGARAM2, TOLLIP, TOM1, TOM1L1, TOM1L2, TOMM20, TOMM20L, TOMM22, TOMM34, TOMM40, TOMM40L, TOMM5, TOMM6, TOMM7, TOMM70, TONSL, TOP1, TOP1MT, TOP2A, TOP2B,
TOP3A, TOP3B, TOP6BL, TOPAZ1, TOPBP1, TOPORS, TOR1A, TOR1AIP1, TOR1AIP2, TOR1B, TOR2A, TOR3A, TOR4A, TOX, TOX2, TOX4, TP53, TP53BP1, TP53BP2, TP53I11, TP53I13, TP53I3, TP53INP1, TP53INP2, TP53RK,
TP53TG5, TP63, TP73, TPBG, TPBGL, TPCN1, TPCN2, TPD52, TPD52L1, TPD52L2, TPGS1, TPGS2, TPH2, TPI1, TPK1, TPM1, TPM2, TPM3, TPM4, TPMT, TPP1, TPP2, TPPP, TPPP3, TPR,
TPRA1, TPRG1, TPRG1L, TPRKB, TPRN, TPSAB1, TPSB2, TPSD1, TPST1, TPST2, TPT1, TPTE, TPX2, TRA2A, TRA2B, TRABD, TRABD2A, TRABD2B, TRAC, TRADD, TRAF1, TRAF2, TRAF3, TRAF3IP2, TRAF3IP3,
TRAF4, TRAF6, TRAF7, TRAFD1, TRAIP, TRAJ10, TRAJ11, TRAJ12, TRAJ17, TRAJ18, TRAJ19, TRAJ2, TRAJ21, TRAJ22, TRAJ23, TRAJ24, TRAJ26, TRAJ27, TRAJ28, TRAJ3, TRAJ30, TRAJ44, TRAJ47, TRAJ56, TRAJ57,
TRAJ59, TRAJ6, TRAJ61, TRAJ7, TRAK1, TRAK2, TRAM1, TRAM1L1, TRAM2, TRANK1, TRAP1, TRAPPC1, TRAPPC10, TRAPPC11, TRAPPC12, TRAPPC13, TRAPPC14, TRAPPC2, TRAPPC2B, TRAPPC2L, TRAPPC3, TRAPPC4, TRAPPC5, TRAPPC6A, TRAPPC6B,
TRAPPC8, TRAPPC9, TRAV13-1, TRAV13-2, TRAV14DV4, TRAV20, TRAV30, TRAV34, TRAV36DV7, TRAV40, TRBJ2-1, TRBJ2-2, TRBJ2-2P, TRBV13, TRBV14, TRBV2, TRBV24-1, TRBV30, TRBV6-1, TRDMT1, TRDV3, TREH, TREM1, TRERF1, TREX1,
TREX2, TRGV9, TRH, TRHDE, TRIAP1, TRIB1, TRIB2, TRIB3, TRIL, TRIM11, TRIM13, TRIM14, TRIM15, TRIM16, TRIM17, TRIM2, TRIM21, TRIM22, TRIM23, TRIM24, TRIM25, TRIM26, TRIM27, TRIM28, TRIM29,
TRIM3, TRIM32, TRIM33, TRIM34, TRIM35, TRIM36, TRIM37, TRIM38, TRIM39, TRIM4, TRIM40, TRIM41, TRIM44, TRIM45, TRIM46, TRIM47, TRIM5, TRIM50, TRIM51, TRIM52, TRIM55, TRIM56, TRIM58, TRIM59, TRIM6,
TRIM6-TRIM34, TRIM60, TRIM61, TRIM62, TRIM64C, TRIM65, TRIM66, TRIM67, TRIM68, TRIM69, TRIM7, TRIM71, TRIM8, TRIM9, TRIML2, TRIO, TRIOBP, TRIP10, TRIP11, TRIP12, TRIP13, TRIP4, TRIP6, TRIQK, TRIR,
TRIT1, TRMO, TRMT1, TRMT10A, TRMT10B, TRMT10C, TRMT11, TRMT112, TRMT13, TRMT1L, TRMT2A, TRMT2B, TRMT44, TRMT5, TRMT6, TRMT61A, TRMT61B, TRMT9B, TRMU, TRNAU1AP, TRNP1, TRNT1, TROAP, TRPA1, TRPC1,
TRPC3, TRPC4, TRPC4AP, TRPC5, TRPM2, TRPM3, TRPM4, TRPM7, TRPM8, TRPS1, TRPT1, TRPV2, TRPV3, TRPV4, TRUB1, TRUB2, TSACC, TSC1, TSC2, TSC22D1, TSC22D2, TSC22D3, TSC22D4, TSEN15, TSEN2,
TSEN34, TSEN54, TSFM, TSG101, TSGA10, TSGA10IP, TSHR, TSHZ1, TSHZ2, TSHZ3, TSKU, TSLIG1, TSLIG2, TSLIG3A, TSLIG3B, TSLIG3C, TSLP, TSN, TSNARE1, TSNAX, TSNAX-DISC1, TSNAXIP1, TSPAN1, TSPAN10, TSPAN12,
TSPAN13, TSPAN14, TSPAN15, TSPAN16, TSPAN17, TSPAN18, TSPAN19, TSPAN2, TSPAN3, TSPAN31, TSPAN32, TSPAN33, TSPAN4, TSPAN5, TSPAN6, TSPAN7, TSPAN8, TSPAN9, TSPEAR, TSPO, TSPO2, TSPOAP1, TSPYL1, TSPYL2, TSPYL4,
TSPYL5, TSR1, TSR2, TSR3, TSSC4, TSSK3, TSSK6, TST, TSTD1, TSTD2, TSTD3P, TTBK1, TTBK2, TTC1, TTC12, TTC13, TTC14, TTC16, TTC17, TTC19, TTC21A, TTC21B, TTC22, TTC23, TTC23L,
TTC27, TTC29, TTC3, TTC31, TTC32, TTC33, TTC38, TTC39A, TTC39B, TTC39C, TTC4, TTC5, TTC6, TTC7A, TTC7B, TTC8, TTC9, TTC9B, TTC9C, TTF1, TTF2, TTI1, TTI2, TTK, TTL,
TTLL1, TTLL10, TTLL11, TTLL12, TTLL13, TTLL3, TTLL4, TTLL5, TTLL6, TTLL7, TTLL8, TTLL9, TTPA, TTPAL, TTYH1, TTYH2, TTYH3, TUBA1A, TUBA1B, TUBA1C, TUBA3C, TUBA3D, TUBA4A, TUBA4B, TUBA8,
TUBAL3, TUBB, TUBB2A, TUBB3, TUBB4A, TUBB4B, TUBB6, TUBD1, TUBE1, TUBG1, TUBG2, TUBGCP2, TUBGCP3, TUBGCP4, TUBGCP5, TUBGCP6, TUFM, TUFT1, TULP2, TULP3, TUNAR, TUSC1, TUSC2, TUT1, TUT4,
TUT7, TVP23A, TVP23B, TVP23C, TWF1, TWF2, TWIST1, TWIST2, TWNK, TWSG1, TXK, TXLNA, TXLNB, TXLNG, TXN, TXN2, TXNDC11, TXNDC12, TXNDC15, TXNDC16, TXNDC17, TXNDC5, TXNDC8, TXNDC9, TXNIP,
TXNL1, TXNL4A, TXNL4B, TXNRD1, TXNRD2, TXNRD3, TYK2, TYMP, TYMS, TYR, TYRO3, TYRP1, TYSND1, TYW1, TYW1B, TYW2, TYW3, TYW5, TZMP1, U2AF1L4, U2AF2, U2SURP, UACA, UAP1, UAP1L1,
UBA1, UBA2, UBA3, UBA5, UBA52, UBA6, UBA7, UBAC1, UBAC2, UBALD1, UBALD2, UBAP1, UBAP1L, UBAP2, UBAP2L, UBASH3B, UBB, UBC, UBD, UBE2A, UBE2B, UBE2C, UBE2D1, UBE2D2, UBE2D3,
UBE2D4, UBE2E1, UBE2E2, UBE2E3, UBE2F, UBE2F-SCLY, UBE2G1, UBE2G2, UBE2H, UBE2I, UBE2J1, UBE2J2, UBE2K, UBE2L3, UBE2L5, UBE2L6, UBE2M, UBE2N, UBE2O, UBE2Q1, UBE2Q2, UBE2QL1, UBE2R2, UBE2S, UBE2T,
UBE2U, UBE2V1, UBE2V2, UBE2W, UBE2Z, UBE3A, UBE3B, UBE3C, UBE3D, UBE4A, UBE4B, UBFD1, UBIAD1, UBL3, UBL4A, UBL5, UBL7, UBLCP1, UBN1, UBN2, UBOX5, UBP1, UBQLN1, UBQLN2, UBQLN4,
UBR1, UBR2, UBR4, UBR5, UBR7, UBTD1, UBTD2, UBTF, UBXN1, UBXN10, UBXN11, UBXN2A, UBXN2B, UBXN4, UBXN6, UBXN7, UBXN8, UCHL1, UCHL3, UCHL5, UCK1, UCK2, UCKL1, UCN2, UCP1,
UCP2, UEVLD, UFC1, UFD1, UFL1, UFM1, UFSP1, UFSP2, UGCG, UGDH, UGGT1, UGGT2, UGP2, UGT1A6, UGT1A7, UGT2B7, UGT8, UHMK1, UHRF1, UHRF2, UIMC1, ULBP1, ULBP2, ULBP3, ULK2,
ULK3, ULK4, UMAD1, UMODL1, UMPS, UNC119, UNC119B, UNC13A, UNC13B, UNC13D, UNC45A, UNC50, UNC5A, UNC5B, UNC5C, UNC5CL, UNC5D, UNC79, UNC80, UNC93A, UNC93B1, UNCX, UNG, UNK, UNKL,
UPF1, UPF2, UPF3A, UPF3B, UPK1A, UPK1B, UPK3A, UPK3BL1, UPP1, UPP2, UPRT, UQCC1, UQCC2, UQCC3, UQCC4, UQCC5, UQCC6, UQCR10, UQCR11, UQCRB, UQCRC1, UQCRC2, UQCRH, UQCRQ, URB1,
URB2, URGCP, URGCP-MRPS24, URI1, URM1, UROC1, UROD, UROS, USB1, USE1, USF1, USF2, USF3, USH1C, USH1G, USHBP1, USO1, USP1, USP10, USP11, USP12, USP13, USP14, USP15, USP16,
USP17L18, USP17L23, USP17L24, USP19, USP2, USP20, USP21, USP22, USP24, USP25, USP27X, USP28, USP29, USP3, USP30, USP31, USP32, USP33, USP34, USP35, USP36, USP37, USP38, USP39, USP4,
USP40, USP42, USP43, USP44, USP45, USP46, USP47, USP48, USP49, USP5, USP53, USP54, USP6, USP6NL, USP7, USP8, USP9X, USPL1, UST, UTP11, UTP14A, UTP15, UTP18, UTP20, UTP23,
UTP25, UTP3, UTP4, UTP6, UTRN, UTS2B, UTS2R, UVRAG, UVSSA, UXS1, UXT, VAC14, VAMP1, VAMP2, VAMP4, VAMP5, VAMP7, VAMP8, VANGL1, VANGL2, VAPA, VAPB, VARS1, VARS2, VASH1,
VASN, VASP, VAT1L, VAV1, VAV2, VAV3, VAX1, VAX2, VBP1, VCAM1, VCF1, VCF2, VCL, VCP, VCPIP1, VCPKMT, VDAC1, VDAC2, VDAC3, VDR, VEGFA, VEGFB, VEGFC, VEGFD, VENTX,
VEPH1, VEZF1, VEZT, VGF, VGLL1, VGLL2, VGLL3, VGLL4, VHL, VILL, VIM, VIP, VIPAS39, VIPR1, VIPR2, VIRMA, VIT, VKORC1, VLDLR, VMA12, VMA21, VMA22, VMAC, VMO1, VMP1,
VNN1, VNN2, VNN3P, VOPP1, VPREB1, VPREB3, VPS11, VPS13A, VPS13B, VPS13C, VPS13D, VPS16, VPS18, VPS25, VPS26A, VPS26B, VPS26C, VPS28, VPS29, VPS33A, VPS33B, VPS35, VPS35L, VPS36, VPS37B,
VPS37C, VPS37D, VPS41, VPS45, VPS4B, VPS50, VPS51, VPS52, VPS53, VPS54, VPS72, VPS8, VPS9D1, VRK1, VRK2, VRK3, VRTN, VSIG10, VSIG2, VSIG8, VSIR, VSNL1, VSTM2A, VSTM2B, VSTM2L,
VSTM5, VSX1, VTA1, VTCN1, VTI1A, VTI1B, VWA1, VWA3B, VWA5A, VWA5B2, VWA7, VWA8, VWC2, VWC2L, VWCE, VWDE, VXN, WAC, WAPL, WARS1, WARS2, WAS, WASF1, WASF2, WASHC2A,
WASHC2C, WASHC3, WASHC4, WASHC5, WASL, WBP1, WBP11, WBP1L, WBP2, WBP2NL, WBP4, WDCP, WDFY1, WDFY2, WDFY3, WDFY4, WDHD1, WDPCP, WDR1, WDR11, WDR12, WDR13, WDR17, WDR18, WDR19,
WDR20, WDR24, WDR25, WDR26, WDR27, WDR3, WDR31, WDR33, WDR35, WDR36, WDR37, WDR38, WDR4, WDR41, WDR43, WDR44, WDR45, WDR45B, WDR46, WDR47, WDR48, WDR49, WDR5, WDR53, WDR54,
WDR55, WDR59, WDR5B, WDR6, WDR62, WDR64, WDR7, WDR70, WDR72, WDR73, WDR74, WDR75, WDR76, WDR77, WDR81, WDR82, WDR83, WDR83OS, WDR87, WDR89, WDR90, WDR91, WDR97, WDSUB1, WDTC1,
WEE1, WFDC1, WFDC2, WFDC3, WFIKKN1, WFS1, WHAMM, WHR1, WHRN, WIF1, WIPF1, WIPF2, WIPI1, WIPI2, WIZ, WLS, WNK1, WNK2, WNK3, WNK4, WNT1, WNT10A, WNT10B, WNT11, WNT2,
WNT2B, WNT3, WNT5A, WNT5B, WNT7A, WNT7B, WNT9A, WNT9B, WRAP53, WRAP73, WRN, WRNIP1, WSB1, WSB2, WSCD1, WSCD2, WT1, WTAP, WTIP, WWC1, WWC2, WWC3, WWOX, WWP1, WWP2,
WWTR1, XAB2, XAF1, XBP1, XCL2, XDH, XIAP, XIRP1, XIRP2, XK, XKR4, XKR6, XKR7, XKR8, XKR9, XKRX, XPA, XPC, XPNPEP1, XPNPEP2, XPNPEP3, XPO1, XPO4, XPO5, XPO6,
XPO7, XPOT, XPR1, XRCC1, XRCC2, XRCC3, XRCC4, XRCC5, XRCC6, XRN1, XRN2, XRRA1, XTBD1, XXYLT1, XYLB, XYLT1, XYLT2, YAE1, YAP1, YARS1, YARS2, YBEY, YBX1, YBX2, YBX3,
YDJC, YEATS4, YES1, YIF1A, YIF1B, YIPF1, YIPF2, YIPF3, YIPF4, YIPF5, YIPF6, YIPF7, YJEFN3, YJU2, YJU2B, YKT6, YLPM1, YME1L1, YOD1, YPEL1, YPEL2, YPEL3, YPEL5, YRDC, YTHDC1,
YTHDC2, YTHDF1, YTHDF2, YTHDF3, YWHAB, YWHAE, YWHAG, YWHAH, YWHAQ, YWHAZ, YY1, YY1AP1, ZAP70, ZAR1, ZAR1L, ZBBX, ZBED11, ZBED2, ZBED3, ZBED4, ZBED5, ZBED6, ZBED8, ZBED8L, ZBP1,
ZBTB1, ZBTB10, ZBTB11, ZBTB12, ZBTB14, ZBTB16, ZBTB17, ZBTB18, ZBTB2, ZBTB20, ZBTB21, ZBTB22, ZBTB24, ZBTB25, ZBTB26, ZBTB3, ZBTB32, ZBTB33, ZBTB34, ZBTB35, ZBTB37, ZBTB38, ZBTB39, ZBTB4, ZBTB40,
ZBTB41, ZBTB42, ZBTB43, ZBTB44, ZBTB45, ZBTB46, ZBTB47, ZBTB48, ZBTB49, ZBTB5, ZBTB6, ZBTB7A, ZBTB7B, ZBTB8A, ZBTB8B, ZBTB9, ZC2HC1A, ZC2HC1C, ZC3H10, ZC3H11A, ZC3H11D, ZC3H12A, ZC3H12C, ZC3H12D, ZC3H13,
ZC3H14, ZC3H15, ZC3H18, ZC3H3, ZC3H4, ZC3H6, ZC3H7A, ZC3H7B, ZC3H8, ZC3HAV1, ZC3HAV1L, ZC3HC1, ZC4H2, ZCCHC10, ZCCHC12, ZCCHC14, ZCCHC17, ZCCHC18, ZCCHC2, ZCCHC24, ZCCHC4, ZCCHC7, ZCCHC8, ZCCHC9, ZCRB1,
ZCWPW1, ZCWPW2, ZDBF2, ZDHHC1, ZDHHC11, ZDHHC12, ZDHHC13, ZDHHC14, ZDHHC16, ZDHHC17, ZDHHC18, ZDHHC2, ZDHHC20, ZDHHC21, ZDHHC23, ZDHHC24, ZDHHC3, ZDHHC4, ZDHHC5, ZDHHC6, ZDHHC7, ZDHHC8, ZDHHC9, ZEB1, ZEB2,
ZER1, ZFAND1, ZFAND2A, ZFAND2B, ZFAND3, ZFAND4, ZFAND5, ZFAND6, ZFAT, ZFC3H1, ZFHX2, ZFHX3, ZFHX4, ZFP1, ZFP14, ZFP2, ZFP28, ZFP3, ZFP30, ZFP36, ZFP36L1, ZFP36L2, ZFP37, ZFP41, ZFP42,
ZFP57, ZFP62, ZFP64, ZFP69, ZFP69B, ZFP82, ZFP90, ZFP91, ZFP91-CNTF, ZFPL1, ZFPM1, ZFPM2, ZFR, ZFR2, ZFTA, ZFTRAF1, ZFX, ZFY, ZFYVE1, ZFYVE16, ZFYVE19, ZFYVE21, ZFYVE26, ZFYVE27, ZFYVE28,
ZFYVE9, ZG16B, ZGPAT, ZGRF1, ZHX1, ZHX1-C8orf76, ZHX2, ZHX3, ZIC1, ZIC2, ZIC3, ZIC4, ZIC5, ZIK1, ZIM2, ZKSCAN1, ZKSCAN2, ZKSCAN3, ZKSCAN4, ZKSCAN5, ZKSCAN7, ZKSCAN8, ZMAT1, ZMAT2, ZMAT3,
ZMAT4, ZMAT5, ZMIZ1, ZMIZ2, ZMPSTE24, ZMYM1, ZMYM2, ZMYM3, ZMYM4, ZMYM5, ZMYM6, ZMYND10, ZMYND11, ZMYND12, ZMYND15, ZMYND19, ZMYND8, ZNF10, ZNF100, ZNF101, ZNF106, ZNF107, ZNF112, ZNF114, ZNF117,
ZNF12, ZNF121, ZNF124, ZNF132, ZNF133, ZNF134, ZNF135, ZNF136, ZNF138, ZNF14, ZNF140, ZNF141, ZNF142, ZNF143, ZNF146, ZNF148, ZNF155, ZNF16, ZNF160, ZNF165, ZNF169, ZNF17, ZNF174, ZNF175, ZNF177,
ZNF18, ZNF180, ZNF181, ZNF182, ZNF184, ZNF185, ZNF189, ZNF19, ZNF195, ZNF197, ZNF2, ZNF20, ZNF200, ZNF202, ZNF205, ZNF207, ZNF211, ZNF212, ZNF213, ZNF217, ZNF219, ZNF221, ZNF222, ZNF223, ZNF224,
ZNF225, ZNF226, ZNF227, ZNF229, ZNF23, ZNF230, ZNF232, ZNF233, ZNF234, ZNF235, ZNF236, ZNF239, ZNF24, ZNF248, ZNF25, ZNF250, ZNF251, ZNF253, ZNF254, ZNF256, ZNF26, ZNF260, ZNF263, ZNF264, ZNF266,
ZNF267, ZNF268, ZNF273, ZNF274, ZNF276, ZNF277, ZNF28, ZNF280C, ZNF280D, ZNF281, ZNF282, ZNF283, ZNF284, ZNF285, ZNF286A, ZNF286B, ZNF287, ZNF292, ZNF296, ZNF3, ZNF30, ZNF300, ZNF302, ZNF304, ZNF311,
ZNF316, ZNF317, ZNF318, ZNF319, ZNF32, ZNF320, ZNF321P, ZNF322, ZNF324, ZNF324B, ZNF326, ZNF329, ZNF331, ZNF333, ZNF334, ZNF335, ZNF337, ZNF33A, ZNF33B, ZNF34, ZNF341, ZNF343, ZNF346, ZNF347, ZNF35,
ZNF350, ZNF354A, ZNF354B, ZNF354C, ZNF362, ZNF365, ZNF366, ZNF367, ZNF37A, ZNF382, ZNF383, ZNF384, ZNF385A, ZNF385B, ZNF391, ZNF394, ZNF395, ZNF396, ZNF397, ZNF398, ZNF407, ZNF408, ZNF41, ZNF410, ZNF414,
ZNF415, ZNF416, ZNF417, ZNF418, ZNF419, ZNF420, ZNF423, ZNF425, ZNF426, ZNF428, ZNF429, ZNF43, ZNF430, ZNF431, ZNF432, ZNF433, ZNF436, ZNF438, ZNF44, ZNF440, ZNF442, ZNF443, ZNF444, ZNF445, ZNF446,
ZNF449, ZNF45, ZNF451, ZNF454, ZNF460, ZNF461, ZNF462, ZNF467, ZNF469, ZNF470, ZNF471, ZNF473, ZNF474, ZNF48, ZNF480, ZNF483, ZNF484, ZNF485, ZNF487, ZNF488, ZNF490, ZNF491, ZNF493, ZNF496, ZNF497,
ZNF500, ZNF501, ZNF502, ZNF503, ZNF506, ZNF507, ZNF510, ZNF511, ZNF511-PRAP1, ZNF512, ZNF512B, ZNF513, ZNF514, ZNF516, ZNF517, ZNF518A, ZNF518B, ZNF519, ZNF521, ZNF524, ZNF525, ZNF526, ZNF527, ZNF528, ZNF529,
ZNF530, ZNF532, ZNF534, ZNF536, ZNF540, ZNF543, ZNF544, ZNF546, ZNF547, ZNF548, ZNF549, ZNF550, ZNF551, ZNF552, ZNF554, ZNF555, ZNF557, ZNF558, ZNF559, ZNF560, ZNF561, ZNF562, ZNF563, ZNF564, ZNF565,
ZNF566, ZNF567, ZNF568, ZNF569, ZNF57, ZNF570, ZNF571, ZNF572, ZNF573, ZNF574, ZNF575, ZNF576, ZNF577, ZNF578, ZNF579, ZNF580, ZNF581, ZNF582, ZNF583, ZNF584, ZNF585A, ZNF585B, ZNF586, ZNF587, ZNF587B,
ZNF589, ZNF592, ZNF593, ZNF594, ZNF595, ZNF596, ZNF597, ZNF598, ZNF599, ZNF600, ZNF605, ZNF606, ZNF608, ZNF609, ZNF610, ZNF611, ZNF613, ZNF614, ZNF615, ZNF616, ZNF619, ZNF620, ZNF621, ZNF622, ZNF623,
ZNF624, ZNF625, ZNF625-ZNF20, ZNF626, ZNF627, ZNF628, ZNF629, ZNF630, ZNF638, ZNF639, ZNF641, ZNF644, ZNF646, ZNF649, ZNF652, ZNF653, ZNF654, ZNF655, ZNF658, ZNF66, ZNF664, ZNF667, ZNF668, ZNF669, ZNF670,
ZNF670-ZNF695, ZNF671, ZNF672, ZNF674, ZNF675, ZNF677, ZNF678, ZNF680, ZNF681, ZNF682, ZNF684, ZNF687, ZNF688, ZNF689, ZNF691, ZNF692, ZNF695, ZNF696, ZNF697, ZNF699, ZNF7, ZNF70, ZNF700, ZNF701, ZNF703,
ZNF704, ZNF705A, ZNF706, ZNF707, ZNF708, ZNF709, ZNF71, ZNF710, ZNF711, ZNF713, ZNF717, ZNF718, ZNF721, ZNF724, ZNF726, ZNF732, ZNF736, ZNF737, ZNF738, ZNF74, ZNF740, ZNF746, ZNF747, ZNF749, ZNF750,
ZNF75A, ZNF75D, ZNF76, ZNF761, ZNF763, ZNF764, ZNF765, ZNF766, ZNF768, ZNF77, ZNF770, ZNF771, ZNF772, ZNF773, ZNF774, ZNF775, ZNF776, ZNF777, ZNF778, ZNF780A, ZNF781, ZNF782, ZNF783, ZNF784, ZNF785,
ZNF786, ZNF787, ZNF788P, ZNF789, ZNF79, ZNF790, ZNF791, ZNF792, ZNF793, ZNF799, ZNF8, ZNF80, ZNF800, ZNF804A, ZNF804B, ZNF805, ZNF808, ZNF81, ZNF813, ZNF814, ZNF816, ZNF821, ZNF823, ZNF827, ZNF829,
ZNF83, ZNF830, ZNF831, ZNF835, ZNF837, ZNF839, ZNF84, ZNF841, ZNF843, ZNF844, ZNF845, ZNF846, ZNF85, ZNF852, ZNF853, ZNF860, ZNF862, ZNF865, ZNF875, ZNF878, ZNF879, ZNF880, ZNF888, ZNF891, ZNF91,
ZNF92, ZNF93, ZNF98, ZNFX1, ZNG1A, ZNG1C, ZNG1E, ZNHIT1, ZNHIT2, ZNHIT3, ZNHIT6, ZNRD2, ZNRF1, ZNRF2, ZNRF3, ZP1, ZP3, ZPBP2, ZPLD1, ZRANB2, ZRANB3, ZRSR2, ZSCAN10, ZSCAN12, ZSCAN16,
ZSCAN18, ZSCAN2, ZSCAN20, ZSCAN21, ZSCAN22, ZSCAN23, ZSCAN25, ZSCAN26, ZSCAN29, ZSCAN30, ZSCAN31, ZSCAN32, ZSCAN5A, ZSCAN9, ZSWIM1, ZSWIM2, ZSWIM3, ZSWIM4, ZSWIM5, ZSWIM6, ZSWIM7, ZSWIM8, ZSWIM9, ZUP1, ZW10,
ZWILCH, ZWINT, ZXDA, ZXDB, ZXDC, ZYG11B, ZYX, ZZEF1, ZZZ3
